PMC7674452-41598 2020 76891 MOESM1 ESM.xlsx-Enrichment Down-Reg genes-Unnamed 14
Homo sapiens, Enrichr library Rummagene signatures

Study: PMC7674452
Set type: gene sets mined from supplementary tables of open-access papers
Resource: https://rummagene.com/

Labelled down (41):
ATP6V1H, SEC61A2, ATP5MGL, CAMK2G, YWHAH, PRKACB, PSMD4, ATP5F1B, ATP6V1G1, KIF5A, OCRL, PPP3CB, SAMM50, ATP6V1C1, ATP5MG, RGS7, TUBB3, GRM5, PSMC1, GYG1, PRKCB, KRAS, ATP6V1E1, SH3GL2, MAPK1,
CTNNA2, PFKP, ARHGEF9, GAPDH, TLK1, CERT1, PRKAR2B, PPP2R5E, EIF4E, KIFAP3, CDS2, NEFL, MAPK8, DNM1L, PSMC2, SLC25A4
